# hydroxylamine reductase activity

Organism: Pseudomonas aeruginosa PAO1
Source: Gene Ontology annotations
Aspect: molecular function
Evidence codes: IEA electronic annotation

Catalysis of the reaction: an acceptor + NH4+ + H2O = hydroxylamine + a reduced acceptor + H+.

Genes annotated directly (1):
- nirS (nitrite reductase): enables, IEA

Identifier: GO:0050418
Parent terms: is a oxidoreductase activity, acting on other nitrogenous compounds as donors
